mesoderm formation
Drosophila melanogaster, Gene Ontology annotations

The process that gives rise to the mesoderm. This process pertains to the initial formation of the structure from unspecified parts.

Identifier: GO:0001707
Parent terms: is a formation of primary germ layer; part of mesoderm morphogenesis
Child terms with annotated genes: mesoderm migration involved in gastrulation (11); mesodermal cell differentiation (14)
Aspect: biological process
Evidence codes: IBA biological aspect of ancestor; IEP expression pattern; TAS traceable author statement

Genes annotated directly (4):
- byn (brachyenteron): involved in, IBA
- gol (goliath): involved in, IEP PMID:8462875
- sage (salivary gland-expressed bHLH): involved in, IBA
- slp1 (sloppy paired 1): involved in, TAS PMID:12027431

Further genes annotated to more specific terms (22):
ths, jeb, htl, stumps, Ubx, wol, srp, pbl, Ras85D, sfl, fog, abd-A, twi, bin, sli, sgl, bap, nst, pyr, mam, mthl1, pan
